Organism: Sus scrofa
Source: Gene Ontology annotations
Aspect: biological process
Evidence codes: IEA electronic annotation

Genes annotated directly (1):
- PPP1R15A (protein phosphatase 1 regulatory subunit 15A): involved in, IEA

Further genes annotated to more specific terms (1):
DNAJC3

GO term: positive regulation of translational initiation in response to stress
Any process that activates or increases the frequency, rate or extent of translation initiation as a result of a stimulus indicating the organism is under stress.
Identifier: GO:0032058
Synonyms: up regulation of translation initiation in response to stress; up-regulation of translation initiation in response to stress; upregulation of translation initiation in response to stress
Parent terms: is a positive regulation of translational initiation; part of response to stress
Child terms with annotated genes: positive regulation of translation initiation in response to endoplasmic reticulum stress (1)
